# GOBP_PROTEIN_O_LINKED_GLYCOSYLATION_VIA_FUCOSE

Organism: Homo sapiens
Source: MSigDB 2026.2.Hs, GO biological process

protein O-linked glycosylation via fucose

Members (7):
B3GLCT, FUT1, FUT2, FUT6, FUT8, POFUT1, POFUT2

Exact source: GO:0036066
